abnormal physiological neovascularization
Mus musculus, Mouse Genome Informatics, Mammalian Phenotype annotations of single-gene genotypes

anomalies in the development of new blood vessels in restoration of blood circulation during the healing process

Identifier: MP:0003710
Synonyms: abnormal angiogenesis involved in wound healing; abnormal physiological angiogenesis
Parent terms: is a abnormal angiogenesis

Genes whose perturbation gives this phenotype (24):
- Atp2a2 (ATPase, Ca++ transporting, cardiac muscle, slow twitch 2): Atp2a2<tm1.1Raco>/Atp2a2<+> PMID:24920669
- B4galt1 (UDP-Gal:betaGlcNAc beta 1,4- galactosyltransferase, polypeptide 1): B4galt1<tm1Yiw>/B4galt1<tm1Yiw> PMID:15039218
- Ccl2 (C-C motif chemokine ligand 2): Ccl2<tm1Rol>/Ccl2<tm1Rol> PMID:15718500
- Cd44 (CD44 antigen): Cd44<tm1Mak>/Cd44<tm1Mak> PMID:16816384
- Cd47 (CD47 antigen (Rh-related antigen, integrin-associated signal transducer)): Cd47<tm1Fpl>/Cd47<tm1Fpl> PMID:17293482
- Clic4 (chloride intracellular channel 4): Clic4<tm1Jce>/Clic4<tm1Jce> PMID:19197003
- Creg1 (cellular repressor of E1A-stimulated genes 1): Creg1<tm1Yal>/Creg1<+> PMID:24896341
- Cxcl12 (C-X-C motif chemokine ligand 12): Cxcl12<tm1.1Fass>/Cxcl12<tm1.1Fass> PMID:23035208
- Cxcr3 (C-X-C motif chemokine receptor 3): Cxcr3<tm1Wwh>/Cxcr3<tm1Wwh> PMID:15718500; Cxcr3<tm1Wwh>/Y PMID:15718500
- Epas1 (endothelial PAS domain protein 1): Epas1<tm1Yfk>/Epas1<tm1Yfk> PMID:12606578
- Flt1 (FMS-like tyrosine kinase 1): Flt1<tm1Jrt>/Flt1<+> PMID:18583712
- H2ax (H2A.X variant histone): H2ax<tm1Nus>/H2ax<tm1Nus> PMID:19377486
- Itgb3 (integrin beta 3): Itgb3<tm1Hyn>/Itgb3<tm1Hyn> PMID:15654327
- Mfge8 (milk fat globule EGF and factor V/VIII domain containing): Mfge8<Gt(KST227)Byg>/Mfge8<Gt(KST227)Byg> PMID:15834428
- Mmp9 (matrix metallopeptidase 9): Mmp9<tm1Tvu>/Mmp9<tm1Tvu> PMID:16126817
- Myct1 (myc target 1): Myct1<em1Choi>/Myct1<em1Choi> PMID:33658356
- Nos2 (nitric oxide synthase 2, inducible): Nos2<tm1Lau>/Nos2<tm1Lau> PMID:15546953
- Ptk2b (PTK2 protein tyrosine kinase 2 beta): Ptk2b<tm1Okig>/Ptk2b<tm1Okig> PMID:17698736
- Rnf213 (ring finger protein 213): Rnf213<tm1.1Kure>/Rnf213<tm1.1Kure> PMID:25446450
- Rras (RAS oncogene related): Rras<Gt(OST24882)Lex>/Rras<Gt(OST24882)Lex> PMID:16286923
- Scd1 (stearoyl-Coenzyme A desaturase 1): Scd1<tm1Ntam>/Scd1<tm1Ntam> PMID:36142371
- Scd4 (stearoyl-coenzyme A desaturase 4): Scd4<tm1.1Ntam>/Scd4<tm1.1Ntam> PMID:36142371
- Spp1 (secreted phosphoprotein 1): Spp1<tm1Rit>/Spp1<tm1Rit> PMID:11181551
- Thbs1 (thrombospondin 1): Thbs1<tm1Hyn>/Thbs1<tm1Hyn> PMID:17293482
